GO0001880 mullerian duct regression
Homo sapiens, miEAA, miRWalk GO mature

microRNAs (8):
hsa-miR-106b-5p, hsa-miR-455-3p, hsa-miR-155-5p, hsa-miR-186-5p, hsa-miR-130a-3p, hsa-miR-335-5p, hsa-miR-124-3p, hsa-miR-16-5p
